Organism: Homo sapiens
Source: Enrichr library lncHUB lncRNA Co-Expression
Set type: genes whose expression correlates most with the named gene across public RNA-seq samples
Resource: https://amp.pharm.mssm.edu/lnchub/

Genes (100):
- ACTR1A (actin related protein 1A)
- AKAIN1 (A-kinase anchor inhibitor 1)
- ARMC5 (armadillo repeat containing 5)
- ATP6V0D1 (ATPase H+ transporting V0 subunit d1)
- BEGAIN (brain enriched guanylate kinase associated)
- BORCS6 (BLOC-1 related complex subunit 6)
- BSCL2 (BSCL2 lipid droplet biogenesis associated, seipin)
- C16orf86 (chromosome 16 open reading frame 86)
- CACNA2D3 (calcium voltage-gated channel auxiliary subunit alpha2delta 3)
- CAMK2B (calcium/calmodulin dependent protein kinase II beta)
- CAMK4 (calcium/calmodulin dependent protein kinase IV)
- CCDC184 (coiled-coil domain containing 184)
- CDK5R2 (cyclin dependent kinase 5 regulatory subunit 2)
- CELF3 (CUGBP Elav-like family member 3)
- CELF6 (CUGBP Elav-like family member 6)
- CHGA (chromogranin A)
- CHGB (chromogranin B)
- CHRNA3 (cholinergic receptor nicotinic alpha 3 subunit)
- CLDND2 (claudin domain containing 2)
- COX17 (cytochrome c oxidase copper chaperone COX17)
- COX4I2 (cytochrome c oxidase subunit 4I2)
- COX7A1 (cytochrome c oxidase subunit 7A1)
- CYLD (CYLD lysine 63 deubiquitinase)
- DBH (dopamine beta-hydroxylase)
- DDC (dopa decarboxylase)
- DEXI (Dexi homolog)
- DMRTC1 (DMRT like family C1)
- DMRTC1B (DMRT like family C1B)
- DOHH (deoxyhypusine hydroxylase)
- DRD2 (dopamine receptor D2)
- DUSP26 (dual specificity phosphatase 26)
- EEF1A2 (eukaryotic translation elongation factor 1 alpha 2)
- ETFB (electron transfer flavoprotein subunit beta)
- FAIM2 (Fas apoptotic inhibitory molecule 2)
- FAM163B (family with sequence similarity 163 member B)
- FAM209B (family with sequence similarity 209 member B)
- FBXL15 (F-box and leucine rich repeat protein 15)
- FBXL9P (F-box and leucine rich repeat protein 9, pseudogene)
- FIMP1 (fertilization-influencing membrane protein 1)
- FUT7 (fucosyltransferase 7)
- GARIN4 (golgi associated RAB2 interactor family member 4)
- HAND2 (heart and neural crest derivatives expressed 2)
- HNRNPUL2-BSCL2 (HNRNPUL2-BSCL2 readthrough (NMD candidate))
- IFI27L2 (interferon alpha inducible protein 27 like 2)
- INKA1 (inka box actin regulator 1)
- INSM2 (INSM transcriptional repressor 2)
- ISCU (iron-sulfur cluster assembly enzyme)
- LIN7B (lin-7 cell polarity scaffold B)
- LYSMD2 (LysM domain containing 2)
- MAB21L1 (mab-21 like 1)
- MRPL54 (mitochondrial ribosomal protein L54)
- NAP1L5 (nucleosome assembly protein 1 like 5)
- NAPA (NSF attachment protein alpha)
- NDUFB8 (NADH:ubiquinone oxidoreductase subunit B8)
- NDUFS7 (NADH:ubiquinone oxidoreductase core subunit S7)
- NLRP1 (NLR family pyrin domain containing 1)
- OPA3 (outer mitochondrial membrane lipid metabolism regulator OPA3)
- P2RX6 (purinergic receptor P2X 6)
- PARD6A (par-6 family cell polarity regulator alpha)
- PCBP3 (poly(rC) binding protein 3)
- PET100 (PET100 cytochrome c oxidase chaperone)
- PHOX2B (paired like homeobox 2B)
- PLCD4 (phospholipase C delta 4)
- PMFBP1 (polyamine modulated factor 1 binding protein 1)
- PPP2R5B (protein phosphatase 2 regulatory subunit B'beta)
- PRCD (photoreceptor disc component)
- PRLHR (prolactin releasing hormone receptor)
- QDPR (quinoid dihydropteridine reductase)
- RAB24 (RAB24, member RAS oncogene family)
- RAB3C (RAB3C, member RAS oncogene family)
- RIMBP2 (RIMS binding protein 2)
- RNASEK (ribonuclease K)
- RUNDC3A (RUN domain containing 3A)
- SCG2 (secretogranin II)
- SH2D3C (SH2 domain containing 3C)
- SHF (Src homology 2 domain containing F)
- SLC18A1 (solute carrier family 18 member A1)
- SLC25A28 (solute carrier family 25 member 28)
- SLC6A2 (solute carrier family 6 member 2)
- SNRNP35 (small nuclear ribonucleoprotein U11/U12 subunit 35)
- SPATA24 (spermatogenesis associated 24)
- STOML1 (stomatin like 1)
- SYP (synaptophysin)
- SYT4 (synaptotagmin 4)
- TAGLN3 (transgelin 3)
- TCEAL6 (transcription elongation factor A like 6)
- TERF2IP (TERF2 interacting protein)
- TH (tyrosine hydroxylase)
- TLX2 (T cell leukemia homeobox 2)
- TMEM130 (transmembrane protein 130)
- TMEM179 (transmembrane protein 179)
- TMIE (transmembrane inner ear)
- TOM1 (target of myb1 membrane trafficking protein)
- TSTD2 (thiosulfate sulfurtransferase like domain containing 2)
- TULP2 (TUB like protein 2)
- TZMP1 (transition zone microprotein 1)
- UBXN6 (UBX domain protein 6)
- ZFAND2B (zinc finger AN1-type containing 2B)
- ZFYVE27 (zinc finger FYVE-type containing 27)
- ZNF540 (zinc finger protein 540)

Set: LINC02168
